response to interleukin-1
Bos taurus, Gene Ontology annotations

Any process that results in a change in state or activity of a cell or an organism (in terms of movement, secretion, enzyme production, gene expression, etc.) as a result of an interleukin-1 stimulus.

Identifier: GO:0070555
Synonyms: response to IL-1
Parent terms: is a response to cytokine
Child terms with annotated genes: cellular response to interleukin-1 (38)
Aspect: biological process
Evidence codes: IEA electronic annotation; ISS sequence or structural similarity

Genes annotated directly (2):
- CHI3L1 (chitinase 3 like 1): involved in, IEA; ISS
- SMPD1 (sphingomyelin phosphodiesterase 1): involved in, ISS; IEA

Genes annotated directly: involved in, IEA (11):
IL1B, IRAK1, IRAK3, RELA, SELE, SNCA, SRC, TAF9, TLE5, TNFRSF11A, TRAF6

Further genes annotated to more specific terms (33):
- PTGES (prostaglandin E synthase)
- HYAL3 (hyaluronidase 3)
- PTGIS (prostaglandin I2 synthase)
- CACTIN (cactin, spliceosome C complex subunit)
- NKX3-1 (NK3 homeobox 1)
- CCL2 (chemokine (C-C motif) ligand 2)
- IL36R (interleukin 36 receptor)
- IRAK2 (interleukin 1 receptor associated kinase 2)
- CXCL8 (C-X-C motif chemokine ligand 8)
- USP10 (ubiquitin specific peptidase 10)
- TNIP2 (TNFAIP3 interacting protein 2)
- MAPK13 (mitogen-activated protein kinase 13)
- IL1RAP (interleukin 1 receptor accessory protein)
- HIF1A (hypoxia inducible factor 1 subunit alpha)
- ANKRD1 (ankyrin repeat domain 1)
- CCL5 (C-C motif chemokine ligand 5)
- PYCARD (PYD and CARD domain containing)
- ST18 (ST18 C2H2C-type zinc finger transcription factor)
- IL1R1 (interleukin 1 receptor type 1)
- PTGS2 (prostaglandin-endoperoxide synthase 2)
- MYLK3 (myosin light chain kinase 3)
- A0AAF6ZDH4
- HYAL1 (hyaluronidase 1)
- NR1D1 (nuclear receptor subfamily 1 group D member 1)
- RBMXL2 (RBMX like 2)
- DAB2IP (DAB2 interacting protein)
- RPS6KA4 (ribosomal protein S6 kinase A4)
- HYAL2 (hyaluronidase 2)
- MAPK11 (mitogen-activated protein kinase 11)
- MAPK3 (mitogen-activated protein kinase 3)
- ADAMTS12 (ADAM metallopeptidase with thrombospondin type 1 motif 12)
- IRAK4 (interleukin 1 receptor associated kinase 4)
- SOX9 (SRY-box transcription factor 9)
